Gene list: egg
Species: Drosophila melanogaster
Database: FlyEnrichr library Anatomy GeneRIF Predicted zscore
Set type: genes predicted for the term from their co-expression with genes already linked to it

Genes (16):
CycE, Marcal1, Su(var)3-3, Bre1, Duox, chm, drosha, G9a, Rab23, Acf, Hira, polo, ovo, hop, Girdin, CycA
